DNA strand invasion
Candida dubliniensis CD36, Gene Ontology annotations

The process in which the nucleoprotein complex (composed of the broken single-strand DNA and the recombinase) searches and identifies a region of homology in intact duplex DNA. The broken single-strand DNA displaces the like strand and forms Watson-Crick base pairs with its complement, forming a duplex in which each strand is from one of the two recombining DNA molecules.

Identifier: GO:0042148
Synonyms: Rad51-mediated strand invasion; strand invasion
Parent terms: is a DNA metabolic process; part of DNA recombination
Child terms with annotated genes: meiotic strand invasion (3)
Aspect: biological process
Evidence codes: IEA electronic annotation

Genes annotated directly (1):
- DLH1 (recombinase): acts upstream of or within, IEA

Further genes annotated to more specific terms (2):
- RAD51 (recombinase)
- CD36_32900 (uncharacterized protein)
